# Gpx5

Organism: Mus musculus
Source: miEAA, miRTarBase mature

microRNAs (6):
- mmu-miR-129-5p
- mmu-miR-1897-5p
- mmu-miR-3069-3p
- mmu-miR-3095-3p
- mmu-miR-323-5p
- mmu-miR-876-5p
